Organism: Sus scrofa
Source: Gene Ontology annotations
Aspect: biological process
Evidence codes: IBA biological aspect of ancestor; IEA electronic annotation

Genes annotated directly (5):
- PGF (placental growth factor): involved in, IBA
- VEGFA: involved in, IBA; IEA
- VEGFB: involved in, IBA; IEA
- VEGFC: involved in, IBA; IEA
- VEGFD: involved in, IBA

Genes annotated directly: involved in, IEA (11):
- FLT1 (fms related receptor tyrosine kinase 1)
- FLT4 (fms related receptor tyrosine kinase 4)
- FOXC1 (forkhead box C1)
- GAB1 (GRB2 associated binding protein 1)
- KDR (kinase insert domain receptor)
- MYO1C (myosin IC)
- NRP1 (neuropilin 1)
- NRP2 (neuropilin 2)
- NUS1 (NUS1 dehydrodolichyl diphosphate synthase subunit)
- PIK3CD (phosphatidylinositol-4,5-bisphosphate 3-kinase catalytic subunit delta)
- RELA (RELA proto-oncogene, NF-kB subunit)

Further genes annotated to more specific terms (2):
PDGFRA PDGFRB

GO term: vascular endothelial growth factor signaling pathway
The series of molecular signals initiated by vascular endothelial growth factor (VEGF) binding its receptor on the surface of the target cell, and ending with the regulation of a downstream cellular process, e.g. transcription.
Identifier: GO:0038084
Synonyms: vascular endothelial growth factor signalling pathway; VEGF signaling; VEGF-activated signaling pathway
Parent terms: is a cell surface receptor protein tyrosine kinase signaling pathway; part of cellular response to vascular endothelial growth factor stimulus
Child terms with annotated genes: VEGF-activated platelet-derived growth factor receptor signaling pathway (3); positive regulation of cell migration by vascular endothelial growth factor signaling pathway (1); VEGF-activated neuropilin signaling pathway (1)
